Gene set: blood coagulation, intrinsic pathway
Species: Homo sapiens
Database: Harmonizome dataset GO Biological Process Annotations
Description: A protein activation cascade that contributes to blood coagulation and consists of the interactions among high molecular weight kininogen, prekallikrein, and factor XII that lead to the activation of clotting factor X. (Gene Ontology, GO_0007597)
Link: http://amigo.geneontology.org/amigo/term/GO:0007597
Set type: biological process
Association: gene-biological process associations from curated gene annotations
Measurement: association by literature curation

Genes (18):
- A2M (alpha-2-macroglobulin)
- APOH (apolipoprotein H)
- C1QBP (complement C1q binding protein)
- F10 (coagulation factor X)
- F11 (coagulation factor XI)
- F12 (coagulation factor XII)
- F2 (coagulation factor II, thrombin)
- F8 (coagulation factor VIII)
- F9 (coagulation factor IX)
- GP1BA (glycoprotein Ib platelet subunit alpha)
- GP1BB (glycoprotein Ib platelet subunit beta)
- GP5 (glycoprotein V platelet)
- GP9 (glycoprotein IX platelet)
- KLKB1 (kallikrein B1)
- KNG1 (kininogen 1)
- PRCP (prolylcarboxypeptidase)
- SERPING1 (serpin family G member 1)
- VWF (von Willebrand factor)
